# rno-miR-3583-5p

Organism: Rattus norvegicus
Source: miRDB v6.0
Method: targets predicted by MirTarget, scored from 50 to 100; a score above 80 is most likely real

Predicted targets, score 80 to 90 (34):
Rhot1, Anks1b, Sorbs2, Cnot6l, Fzd10, Obp1f, Daw1, Birc6, Cmtr2, Srsf3, Csde1, Cttnbp2, Mtx1, Stag2, Adi1, Ywhab, Ptbp2, Scn8a, Atl2, Cdx4, Cetn3, Fga, Sult1d1, Esrrg, Col6a2,
Med12l, Usp47, Raph1, Camsap1, Phlda3, Rab11a, Zeb1, Fkbp9, Fam193b

Predicted targets, score 90 to 100 (17):
Smad7, Lgals8, Cpsf6, Pik3ca, Smarca1, Camk2d, Hmgn3, Ecrg4, Twist1, Scp2, Kcnn2, Pank1, Ptpn4, Ssbp3, Copb1, Eif3a, Ppp4r1

Transcript models since retired from RefSeq, score 80 or more (1):
NM_001109554
